Organism: Xenopus tropicalis
Source: Gene Ontology annotations
Aspect: cellular component
Evidence codes: IBA biological aspect of ancestor; IEA electronic annotation

Genes annotated directly (5):
- acacb (acetyl-CoA carboxylase beta): part of, IBA
- tgfbrap1 (transforming growth factor beta receptor associated protein 1): part of, IBA
- vps11: part of, IEA
- vps16: part of, IEA
- vps8: part of, IBA

GO term: CORVET complex
A multimeric protein complex that acts as an endosomal tethering complex (CORVET = class C core vacuole/endosome tethering) by cooperating with Rab GTPases to capture endosomal vesicles and trap them prior to the action of SNAREs; the complex is involved in endo-lysosomal biogenesis and required for transport between endosome and vacuole. The Saccharomyces cerevisiae complex contains Vps8p, Vps3p, Pep5p, Vps16p, Pep3p, and Vps33p.
Identifier: GO:0033263
Parent terms: is a vesicle tethering complex; part of endosome
